hsa-miR-519c-3p
Homo sapiens, Harmonizome dataset TargetScan Predicted Nonconserved microRNA Targets

Link: http://www.targetscan.org/cgi-bin/targetscan/vert_70/targetscan.cgi?mirg=hsa-miR-519c-3p
Set type: microRNA
Association: target gene-microRNA associations predicted using nonconserved miRNA seed sequences
Measurement: association by computational motif search

Genes (250):
CPA3, CLUL1, LCORL, ZNF711, ZNF277, ZNF276, GABRR1, UGT2B10, PCDHB4, CCNJ, ESCO2, KRTAP4-7, LPA, TSEN34, CEP164, MRRF, SRPX, ZNF250, HADHB, C17orf100, PLIN2, FRMD3, CREG2, DMRT3, USP34,
SFRP4, TEX2, HAS3, HSD17B11, BRIP1, FIGNL1, DAD1, HFM1, C5, HEG1, SMYD2, STAG1, LUM, CD83, PARP1, PPTC7, OSR2, ZNF333, ZNF684, SCAMP4, FAM151B, SLC1A3, PSMB2, PHF14, KBTBD6,
BBOF1, STOM, IRF8, MALT1, BCO1, CARINH, HABP4, CCDC175, CNP, TBC1D2B, EMC3, CERCAM, SGMS1, ATP6V1C1, FLT4, GRM5, CYP4V2, NR2C2AP, LYN, MIOS, PTH, CXCL6, COX10, TMPRSS11A, RHOXF1,
IFNAR2, CBFB, LYRM1, CEP85L, ACTR8, SLC25A40, SETD5, PRR18, MFAP3L, ABHD10, CSF1, NMUR2, PDE3B, VAMP3, POLE4, TCIM, DLEC1, PSG1, USB1, ZFP90, DEK, ERCC4, CDC42BPA, RYR2, SNIP1,
SYT16, THBS2, ILF3, CHDH, ZNF543, LAGE3, CEP70, NAGK, MYO5C, COX8C, NRBP2, WEE1, ALKBH4, GNPTAB, SLC25A48, KRT23, CASP8, DPYD, MCM7, ZNF74, PIKFYVE, INSYN2B, FKBP5, MAP10, ZNF831,
EZH1, HIP1R, AIG1, NETO1, CTAGE4, CNTNAP3B, PXDN, CTAGE6, SCLT1, PSG3, AHI1, CLXN, CNTNAP3, CTAGE9, ULBP2, BEST3, MXD3, ZMYND11, FAM216B, ICMT, TMTC1, ZNF80, QDPR, ESR1, PIGM,
CTSK, PAG1, APRG1, GORASP2, PCDH20, RDH11, KDM5B, TOPORS, TMOD2, KLLN, MMAA, PDZD11, MPP7, DERL1, RIT1, VCPKMT, CYS1, MPV17L, AGFG1, ATP12A, CCDC32, H2BC5, SRGAP2, LAP3, STARD8,
SOD2, PLEKHA2, PLA2G5, UFD1, ANTXR2, ALG6, CNTN3, UTS2B, SYT10, RAB32, SDHAF2, AHCTF1, AGTPBP1, ZBTB41, COL8A2, MYOZ2, NCEH1, TNF, CAAP1, NRG1, MSTO1, ZBTB38, DIPK1C, NALF1, TLR4,
CALHM5, GOLM1, GALNT13, FAM53A, WWP2, TNFRSF8, GABRA1, BDH1, STC2, MCPH1, SYT15, INTS6, CCP110, BTBD10, GPATCH2, HIGD1A, RAG1, SMIM8, RFXAP, KLK7, JOSD1, KRT38, MFF, NIBAN3, USP20,
ATAD3C, RPL36A, SCCPDH, API5, GRHL1, SNX31, MAN1C1, GJA1, NFE2L1, NXF1, DENND1B, NPFFR2, CXCL1, XRN1, GSTA1, NFATC2IP, ANGEL2, SLC43A3, UCP3, PHKA1, MAGI3, ZDHHC9, RAC2, ZNF709, ZNF460
